# cell cycle variant

Organism: Caenorhabditis elegans
Source: WormEnrichr library Phenotype AutoRIF Predicted zscore
Set type: genes predicted for the term from their co-expression with genes already linked to it

Genes (200):
act-2, ani-1, ari-1.4, asfl-1, attf-2, brc-1, brf-1, bub-3, C02B10.4, C08F8.3, C49F5.6, C50B6.3, C50F2.2, capg-1, ccep-97, cdc-5L, cdk-1, cdl-1, cdt-2, ced-2, ced-3, ced-4, ced-9, chk-1, citk-2,
cpb-3, crn-1, ctf-4, cyb-1, cyk-4, D2030.8, daf-18, dgtr-1, dna-2, dnsn-1, dpff-1, drsh-1, dsb-2, dscc-1, dsh-2, dut-1, efl-1, egg-3, egg-4, egg-5, egg-6, emb-5, ergo-1, evl-18, exo-3,
F12F6.1, F13A7.14, F14D7.2, F23D12.2, F26A1.1, F40F8.11, F41G3.6, F52B5.2, F54D5.5, F56C9.6, F59E12.1, fcd-2, fsn-1, fzy-1, gfl-1, gld-3, gln-6, glp-1, gpd-1, gsox-1, gyg-2, H04D03.2, haps-1, hat-1, hcf-1,
hcp-1, hcp-2, hcp-4, hcp-6, hel-1, hrpf-2, hsr-9, htp-2, icp-1, ifet-1, ing-3, isw-1, jhdm-1, K09E3.7, kle-2, klp-15, klp-18, klp-19, let-49, let-99, lex-1, lin-53, lin-54, lsd-1, mbtr-1,
mcm-10, mcm-2, mcm-3, mcm-4, mcm-7, meg-3, meg-4, mei-1, memi-1, memi-2, memi-3, mes-4, mex-1, mex-5, mig-14, mig-5, mip-2, mis-12, mre-11, mrg-1, nasp-2, nefr-1, nemp-1, npp-10, npp-5,
npp-8, orc-1, orc-4, orc-5, par-2, par-3, pbrm-1, pcmd-1, pcn-1, pid-3, pig-1, plk-1, pola-1, pold-1, pole-1, pqn-59, pri-1, psf-3, rad-51, rae-1, ran-1, rcor-1, rfc-3, rga-3, rha-1,
rif-1.1, rnp-8, rnr-1, rpa-2, rpb-3, rsa-2, sas-6, scc-1, sgo-1, ska-1, snpc-1.2, spd-2, spdl-1, ssup-72, suds-3, sumv-1, sup-17, swsn-2.2, swsn-6, swsn-7, T07F8.4, T19H12.2, T24D1.2, tag-266, tba-1,
tbb-1, tdpt-1, tim-1, top-2, tost-1, tpxl-1, trcs-2, ulp-2, unc-59, unc-71, ung-1, vrk-1, W03C9.2, W06B4.1, wago-1, wapl-1, wdr-5.3, wee-1.3, Y14H12B.2, Y24F12A.1, Y37E11AL.3, Y53F4B.9, zen-4, zwl-1, zyg-12
